Organism: Homo sapiens
Source: Harmonizome dataset Sanger Dependency Map Cancer Cell Line Proteomics
Set type: cell line
Association: gene-cell line associations by differential expression of genes across cell lines
Measurement: protein expression by mass spectrometry

Higher abundance (99):
CNNM3, NUMB, GOSR2, ACTN1, GPX8, EMC2, MRC2, NSMCE1, ISG15, ESYT1, ANPEP, TRHDE, HSPG2, ATL3, MARCKS, SBF1, BNIP1, HSD17B2, CD63, ANO10, NDC1, FN3KRP, JUND, MTHFD1L, ACTN2,
PRNP, NOTCH2, AP2A1, ANKH, KRT73, STEAP3, COL6A2, NDUFA3, LRRC59, FN1, ANTXR2, TCIRG1, TXNDC15, STX16, CENPB, RPL29, GLT8D1, TPM1, THBS1, ENG, NAA35, IKBIP, SLC7A1, MRPL14, RGS19,
SUN2, ACTBL2, TBC1D10B, ILK, ACTA1, LOC102724978, PDLIM7, ECI2, AP2M1, TXN2, GLG1, NPTN, SACM1L, GNA11, ARF5, SYPL1, AKAP9, ORC2, NDUFS5, EXOC7, SMU1, MTFR2, NDUFS4, NEK5, MRPS21,
SSR1, TMX4, COX16, NUSAP1, SPRYD7, SENP3, CDC50A, SUPT4H1, PDCD2L, ZW10, MGAT1, MBLAC2, SCO2, LOC105373020, NDUFS1, ATAD3B, LNPEP, PDXP, COX7A2, WDFY1, LAMP2, SNTB2, YIPF5, RTN4

Lower abundance (99):
- ABCB1 (ATP binding cassette subfamily B member 1)
- ABCB6 (ATP binding cassette subfamily B member 6 (LAN blood group))
- ACBD6 (acyl-CoA binding domain containing 6)
- ADRM1 (ADRM1 26S proteasome ubiquitin receptor)
- AKR1E2 (aldo-keto reductase family 1 member E2)
- ALG13 (ALG13 UDP-N-acetylglucosaminyltransferase subunit)
- ANKZF1 (ankyrin repeat and zinc finger peptidyl tRNA hydrolase 1)
- APIP (APAF1 interacting protein)
- ARHGAP35 (Rho GTPase activating protein 35)
- ARPIN (actin related protein 2/3 complex inhibitor)
- ASH2L (ASH2 like, histone lysine methyltransferase complex subunit)
- BAIAP2L1 (BAR/IMD domain containing adaptor protein 2 like 1)
- BRI3BP (BRI3 binding protein)
- C2CD5 (C2 calcium dependent domain containing 5)
- CAMLG (calcium modulating ligand)
- CASP1 (caspase 1)
- CCDC73 (coiled-coil domain containing 73)
- CCNK (cyclin K)
- CCSER2 (coiled-coil serine rich protein 2)
- CD9 (CD9 molecule)
- CDC27 (cell division cycle 27)
- CEP44 (centrosomal protein 44)
- CHMP1B (charged multivesicular body protein 1B)
- CIAO1 (cytosolic iron-sulfur assembly component 1)
- CIAPIN1 (cytokine induced apoptosis inhibitor 1)
- CLDN12 (claudin 12)
- COL19A1 (collagen type XIX alpha 1 chain)
- CREB1 (cAMP responsive element binding protein 1)
- CUL5 (cullin 5)
- DIDO1 (death inducer-obliterator 1)
- DLGAP4 (DLG associated protein 4)
- DPYD (dihydropyrimidine dehydrogenase)
- EFR3A (EFR3 homolog A)
- EIF4EBP1 (eukaryotic translation initiation factor 4E binding protein 1)
- ENSA (endosulfine alpha)
- FILIP1L (filamin A interacting protein 1 like)
- GALC (galactosylceramidase)
- GATAD2A (GATA zinc finger domain containing 2A)
- GET4 (guided entry of tail-anchored proteins factor 4)
- GLUL (glutamate-ammonia ligase)
- GORASP2 (golgi reassembly stacking protein 2)
- HDAC7 (histone deacetylase 7)
- HK2 (hexokinase 2)
- HRCT1 (histidine rich carboxyl terminus 1)
- HYPK (huntingtin interacting protein K)
- INTS7 (integrator complex subunit 7)
- ITPR2 (inositol 1,4,5-trisphosphate receptor type 2)
- KIN (Kin17 DNA and RNA binding protein)
- MAN2C1 (mannosidase alpha class 2C member 1)
- MED19 (mediator complex subunit 19)
- MFAP1 (microfibril associated protein 1)
- MTPAP (mitochondrial poly(A) polymerase)
- NAF1 (nuclear assembly factor 1 ribonucleoprotein)
- NDUFB11 (NADH:ubiquinone oxidoreductase subunit B11)
- NELFB (negative elongation factor complex member B)
- NELFE (negative elongation factor complex member E)
- NHS (NHS actin remodeling regulator)
- NUB1 (negative regulator of ubiquitin like proteins 1)
- NUFIP2 (nuclear FMR1 interacting protein 2)
- NUP210 (nucleoporin 210)
- NXN (nucleoredoxin)
- OSGEP (O-sialoglycoprotein endopeptidase)
- PLCD3 (phospholipase C delta 3)
- POLD2 (DNA polymerase delta 2, accessory subunit)
- POLR2E (RNA polymerase II, I and III subunit E)
- PPCS (phosphopantothenoylcysteine synthetase)
- PPP1R14B (protein phosphatase 1 regulatory inhibitor subunit 14B)
- PPP4R2 (protein phosphatase 4 regulatory subunit 2)
- PTMA (prothymosin alpha)
- RAB11FIP1 (RAB11 family interacting protein 1)
- RBM26 (RNA binding motif protein 26)
- RCOR1 (REST corepressor 1)
- RPL28 (ribosomal protein L28)
- RPL36AL (ribosomal protein L36a like)
- RPL38 (ribosomal protein L38)
- RPS10P5 (ribosomal protein S10 pseudogene 5)
- RPS19BP1 (ribosomal protein S19 binding protein 1)
- RWDD1 (RWD domain containing 1)
- SAE1 (SUMO1 activating enzyme subunit 1)
- SART3 (spliceosome associated factor 3, U4/U6 recycling protein)
- SETD2 (SET domain containing 2, histone lysine methyltransferase)
- SFI1 (SFI1 centrin binding protein)
- SFN (stratifin)
- SHMT1 (serine hydroxymethyltransferase 1)
- SNTB1 (syntrophin beta 1)
- STMN2 (stathmin 2)
- TBC1D13 (TBC1 domain family member 13)
- TECPR2 (tectonin beta-propeller repeat containing 2)
- TIMM10 (translocase of inner mitochondrial membrane 10)
- TNPO2 (transportin 2)
- TNPO3 (transportin 3)
- TTC9C (tetratricopeptide repeat domain 9C)
- TTLL12 (tubulin tyrosine ligase like 12)
- URI1 (URI1 prefoldin like chaperone)
- XPO5 (exportin 5)
- XXYLT1 (xyloside xylosyltransferase 1)
- ZFP91 (ZFP91 zinc finger protein, atypical E3 ubiquitin ligase)
- ZNF622 (zinc finger protein 622)
- ZNF703 (zinc finger protein 703)

Gene set: SW982
Link: https://cellmodelpassports.sanger.ac.uk/passports/SIDM01161
